# oxide

Organism: Homo sapiens
Source: Harmonizome dataset Phosphosite Textmining Biological Term Annotations
Set type: biological term
Association: protein-biological term associations by occurrence of biological term in abstracts of publications describing phosphosite on protein
Measurement: association by text-mining

Genes (236):
MAPK3, HNRNPC, PRKG1, KCNJ11, KCNK2, GCH1, CDK5, SHC1, MAPK15, ESR1, STK11, ACO1, PDPK1, BCL2L1, DUOX1, MET, STK3, SCN4A, IRS2, STRAP, PTK2B, MAPK7, ANKRD2, MOB1B, MCL1,
PIK3R1, NOXA1, PIAS1, CAMK2A, RAP1GAP2, NPR2, BAG6, PDGFRB, PECAM1, MAP2K4, IRS1, IRF3, VASP, EZR, EGFR, SOD2, TXN, RPTOR, PAK1, FLT1, PDE5A, KCNJ1, JUND, MYL9, DGKK,
CHEK1, GDPD5, KCND3, PRKCD, MAP2K1, MAP2K6, SLC25A4, HK2, FXYD1, RPS6, PPP2CA, PLN, TP53, LRRK2, EIF4EBP1, RHOA, PKD2, GTF2I, PRDX1, BAD, PDLIM2, CAV1, PLA2G4A, FYN, ABL2,
FES, MAP3K5, ACACA, ACADVL, PRKD1, CTTN, KCNMA1, NCF4, GRIN2B, ACACB, CRK, ELK1, CFLAR, OCLN, HNF4A, BCL2, MAPK1, TBCB, NCF1, SYK, CYBA, CILK1, NOS3, G3BP1, CALM1,
TBXA2R, PRKCQ, MAP2K2, PXN, ASS1, MAPT, STK38, GAP43, PLCB3, C5AR1, PPP1R14A, PPP1R12A, MAP2K3, BCAR1, FRK, PTPRA, HSPB1, STK4, FOXO1, JAK2, MYL12B, RPS6KB1, BRCA1, TNNI3, RGS2,
ELAVL1, RPS6KA1, YWHAZ, CAT, HSP90AB1, KDR, SP1, SNCA, EIF2AK2, KEAP1, LPO, TSC2, AQP2, REL, PAK2, CREB1, NOS1, PKN1, TTN, CTNNB1, AKT1, FEN1, HSPB6, COX7C, IL6ST,
PRKCB, IKBKB, ERCC6, SH3BP4, FABP4, PGAP3, RDX, H3C1, H2BC3, MAPK10, ALOX5, JUN, H2AX, LYN, SLC6A4, PRKCZ, MKNK1, DAXX, STAT1, PTK2, ATP1A1, TPM1, PIN1, RB1, MYC,
RGS18, EIF4E, PRKAA2, TERT, RARA, NFE2L2, COX5A, ATF2, NFKBIA, PIP5K1B, TARDBP, GSK3B, MSN, LATS1, RELA, MARCKS, COX5B, GATA4, FHOD1, CEBPB, GRIN1, FHIT, MAPK8, SRC, NTRK2,
MAPK14, PRKCA, STAR, DNM1L, CDK1, OPRM1, CRYAB, JAK1, NOS2, POLR2A, MT-CO2, SGK1, STAT3, TRPC6, GLO1, GUCY1A1, ADRB2, PRKAA1, MTOR, PLCG2, ATM, PBK, LCK, CRMP1, GUCY1B1,
CFL1, INSR, TAGLN, SOCS3, PLCG1, PPP1R17, GSK3A, PPP1R1B, MBP, NTRK1, FOXO4
